Set: elp4
Organism: Homo sapiens
Source: Harmonizome dataset GeneRIF Biological Term Annotations
Set type: biological term
Association: gene-biological term associations from literature-supported statements describing functions of genes
Measurement: association by literature curation
elongator acetyltransferase complex subunit 4. This gene encodes a component of the six subunit elongator complex, a histone acetyltransferase complex that associates directly with RNA polymerase II during transcriptional elongation. The human gene can partially complement sensitivity phenotypes of yeast ELP4 deletion mutants. This gene has also been associated with Rolandic epilepsy. Alternative splicing results in multiple transcript variants. [provided by RefSeq, Dec 2013] (NCBI Entrez Gene Database, 26610)

Genes (2):
SRPX2, ELP4
